Gene set: Kidney-L2-Fibroblast
Species: Homo sapiens
Database: Enrichr library Azimuth 2023
Set type: marker genes of a cell type
Resource: https://azimuth.hubmapconsortium.org/

Genes (9):
CCBE1, CDH11, C7, CLMP, FBLN5, NID1, ABCA6, SVEP1, ATRNL1
